Organism: Caenorhabditis elegans
Source: WormBase phenotype annotations

Genes whose perturbation gives this phenotype (43):
- 21ur-13012 (ncRNA): (allele) WBPaper00032073
- bar-1 (Beta-catenin/armadillo-related protein 1): (allele) WBPaper00025199
- bec-1 (Beclin homolog): (RNAi) WBPaper00031025
- bus-19 (VTT domain-containing protein): (allele) WB:WBVar00145049; (allele) WB:WBVar00145057
- calu-1 (EF-hand domain-containing protein;Reticulocalbin-3): (allele) WBPaper00065201
- che-11 (WD_REPEATS_REGION domain-containing protein): (allele) WB:WBVar00144321
- che-13 (Intraflagellar transport protein che-13): (allele) WB:WBVar00144317
- che-2 (WD_REPEATS_REGION domain-containing protein): (allele) WB:WBVar00143695
- che-3 (Cytoplasmic dynein 2 heavy chain 1): (allele) WBPaper00000316; (allele) WBPaper00000503; (allele) WB:WBVar00143763
- daf-10 (Intraflagellar transport protein 122 homolog): (allele) WBPaper00000316
- daf-12 (Nuclear hormone receptor HR3;Nuclear hormone receptor family member daf-12): (allele) WBPaper00000316; (allele) WBPaper00000504; (allele) WBPaper00002149; 1 more
- daf-16 (Forkhead box protein O): (allele) WBPaper00000316; (allele) WBPaper00036474; (RNAi) WBPaper00031873; 1 more
- daf-18 (Phosphatidylinositol 3,4,5-trisphosphate 3-phosphatase and dual-specificity protein phosphatase daf-18): (allele) WBPaper00000316; (allele) WBPaper00024678; (allele) WBPaper00058674; 2 more
- daf-2 (Insulin-like receptor subunit beta;Protein kinase domain-containing protein;receptor protein-tyrosine kinase): (allele) WBPaper00042184
- daf-26: (allele) WB:WBVar00604183
- daf-3 (Smad protein daf-3): (allele) WBPaper00000316
- daf-5 (Ski protein homolog): (allele) WBPaper00000316
- daf-6 (SSD domain-containing protein): (allele) WBPaper00000316
- daf-9 (3-ketosteroid oxygenase;Cytochrome P450): (allele) WBPaper00040979
- din-1 (Daf-12-interacting protein 1): (allele) WBPaper00024451; (allele) WBPaper00027611
- dyf-1 (Tetratricopeptide repeat protein 30 homolog): (allele) WBPaper00002087
- dyf-11 (TRAF3-interacting protein 1): (allele) WBPaper00002087
- dyf-2 (WD repeat-containing protein dyf-2): (allele) WBPaper00002087
- dyf-3 (Clusterin-associated protein 1 homolog): (allele) WBPaper00002087
- dyf-4 (Protein dyf-4): (allele) WBPaper00002087
- dyf-5 (Serine/threonine-protein kinase dyf-5): (allele) WBPaper00002087
- dyf-6 (Intraflagellar transport protein 46 homolog): (allele) WBPaper00002087
- dyf-7 (Protein dyf-7): (allele) WBPaper00002087
- dyf-9: (allele) WBPaper00002087
- hen-1 (HEsitatioN behavior): (allele) WBPaper00032073
- ins-32 (INSulin related): (allele) WBPaper00048507
- lin-26 (Transcription factor lin-26): (allele) WBPaper00002551
- lin-41 (Protein lin-41): (allele) WBPaper00060603
- math-33 (Ubiquitin carboxyl-terminal hydrolase 7): (allele) WB:WBVar00252218
- osm-1 (Intraflagellar transport protein osm-1): (allele) WB:WBVar00095128
- osm-5 (Intraflagellar transport protein 88 homolog): (allele) WB:WBVar00095130
- osm-6 (Intraflagellar transport protein 52 C-terminal domain-containing protein): (allele) WB:WBVar00095129
- R13H8.3 (ncRNA): (allele) WBPaper00036474
- R13H8.4 (ncRNA): (allele) WBPaper00036474
- R13H8.5 (ncRNA): (allele) WBPaper00036474
- R13H8.6: (allele) WBPaper00000316; (allele) WBPaper00036474
- set-4 (Histone-lysine N-methyltransferase Suv4-20): (allele) WBPaper00050801
- unc-119 (Protein unc-119): (allele) WBPaper00002632

Further genes annotated to more specific terms (32):
21ur-12283 21ur-2713 21ur-7573 cha-1 che-1 che-12 D2092.13 daf-37 fbxl-1 flp-1 flp-10 flp-11 flp-17 flp-21 flp-25 flp-26 flp-8 gck-2 glc-4 ins-23 maco-1 npr-39 num-1 ogt-1 qui-1
sbt-1 scd-2 sgo-1 strm-1 ttbk-3 ttbk-4 unc-17

Phenotype: dauer defective
Failure to form dauer larvae under dauer-inducing conditions.
Identifier: WBPhenotype:0000013
Parent terms: is a dauer formation variant
Child terms with annotated genes: temperature induced dauer formation defective (2); pheromone induced dauer formation defective (32); starvation induced dauer formation defective (4)
